Organism: Drosophila melanogaster
Source: Gene Ontology annotations
Aspect: biological process
Evidence codes: IMP mutant phenotype

Genes annotated directly (1):
- BTBD9 (BTB (POZ) domain containing 9): involved in, IMP PMID:22658601

Further genes annotated to more specific terms (2):
- FMRFaR (FMRFamide Receptor)
- CaMKII (Calcium/calmodulin-dependent protein kinase II)

GO term: regulation of synaptic transmission, dopaminergic
Any process that modulates the frequency, rate or extent of dopaminergic synaptic transmission, the process of communication from a neuron to another neuron across a synapse using the neurotransmitter dopamine.
Identifier: GO:0032225
Parent terms: is a modulation of chemical synaptic transmission
Regulates: regulates synaptic transmission, dopaminergic
Child terms with annotated genes: positive regulation of synaptic transmission, dopaminergic (2)
